Gene list: Classical Monocyte CL0000860
Species: Homo sapiens
Database: Enrichr library Azimuth Cell Types 2021
Set type: marker genes of a cell type
Resource: https://azimuth.hubmapconsortium.org/

Genes (10):
- FCN1 (ficolin 1)
- FPR1 (formyl peptide receptor 1)
- MNDA (myeloid cell nuclear differentiation antigen)
- MYO1F (myosin IF)
- S100A12 (S100 calcium binding protein A12)
- S100A8 (S100 calcium binding protein A8)
- S100A9 (S100 calcium binding protein A9)
- SELL (selectin L)
- VCAN (versican)
- ZFP36L2 (ZFP36 like 2 zinc finger CCCH-type)
